DNA-binding transcription factor binding
Gallus gallus, Gene Ontology annotations

Binding to a DNA-binding transcription factor, a protein that interacts with a specific DNA sequence (sometimes referred to as a motif) within the regulatory region of a gene to modulate transcription.

Identifier: GO:0140297
Parent terms: is a transcription factor binding
Child terms with annotated genes: cAMP response element binding protein binding (4); bHLH transcription factor binding (21); RNA polymerase II-specific DNA-binding transcription factor binding (221)
Aspect: molecular function
Evidence codes: IBA biological aspect of ancestor; IEA electronic annotation; IMP mutant phenotype; IPI physical interaction; ISS sequence or structural similarity; TAS traceable author statement

Genes annotated directly (12):
- CTBP1 (C-terminal binding protein 1): enables, IBA; IEA
- CTBP2 (C-terminal binding protein 2): enables, IBA
- HDAC1 (histone deacetylase 1): enables, TAS PMID:12711221; IEA
- HDAC2 (histone deacetylase 2): enables, TAS PMID:12711221; IEA
- HDAC3 (histone deacetylase 3): enables, TAS PMID:12711221; IPI with UniProtKB:O42394 (part of skeletal muscle tissue) PMID:19604314
- HDAC4 (histone deacetylase 4): enables, TAS PMID:12711221
- NBN (nibrin): enables, IEA; ISS
- PDLIM7 (PDZ and LIM domain 7): enables, IPI with TBX5 PMID:16880269
- PSIP1 (PC4 and SFRS1 interacting protein 1): enables, ISS
- SKI (SKI proto-oncogene): enables, IMP PMID:9927733
- SKIL (SKI like proto-oncogene): enables, IMP PMID:9927733
- STAT3 (signal transducer and activator of transcription 3): enables, IEA; ISS

Genes annotated directly: enables, IEA (86):
ATOH8 BCL2 BCL6 BCOR CBX5 CCNT1 CEBPA CENPF CGGBP1 CHCHD2 CHD4 CNOT7 CREBBP CTNNB1 CXXC5 DDX20 DGKQ DHX33 E2F1 EP300 FOXO4 GATA6 GMNN GRHL1 GRHL2
HDAC11 HDAC7 HDAC9 HMGB2 HOXC13 KAT2A KAT2B KAT6A KDM1A LOC107050199 LOC769000 LYAR MAX MDFIC MED1 MEF2A MEF2C MEF2D METTL23 MLXIPL MYC MYOCD NAAA NEK6 NFIA
NKX3-1 NLK NOC2L NUCKS1 PARK7 PBXIP1 PRDM16 PRDM5 PSMC5 PURA RB1 RBPJ SATB1 SIRT1 SIRT2 SMAD2 SOST SOX8 SRF TAF7 TAF9 TBP TBX2 TCF12 TCF3
TLE1 TP73 TWIST1 TXLNG YAP1 YWHAZ YY2 ZBTB17 ZBTB49 ZNF516 ZNF703

Further genes annotated to more specific terms (203):
A0A8V0X885, A0A8V0XAB0, A0A8V0XXN0, A0A8V0YE07, A0A8V0YHD2, A0A8V0YYC6, A0A8V0ZU65, A0A8V0ZYL9, ACACA, ACTN4, AHR1A, AKAP8, ANK1, ANKRD1, ANKRD2, ANKRD42, AR, ARID1A, ARID5A, ARNT, ARNT2, ASCL1, ASCL2, ATF2, ATF4,
ATP5I, BBS4, BBS7, BCAS3, BCL10, BHLHE40, BHLHE41, BRD8, BUD31, CALR, CD34, CDK5RAP3, CNOT1, COMMD6, COMMD7, COMMD8, CPNE1, CRKL, CRTC1, CRY1, CRY2, CTDP1, DACT1, DCAF1, DCAF13,
DDX5, DDX54, DLL1, DNAJA1, DNMT3A, DTX3L, DUSP26, E4F1, EN2, EOMES, ESR1, ETS1, ETS2, FAF1, FBP1, FHL2, FOS, FOXP1, GABARAPL1, GATA2, GATA3, GATA4, GBX2, GSC, GTF2H1,
GTF2I, HAND1, HAND2, HCLS1, HES1, HEY1, HIF1A, HIF1AN, HIPK2, HIRA, HNF4A, HSP90AA1, HSPA2, HSPB1, ID2, IKZF4, ISL1, JUN, JUP, KDM3A, KDM4C, KLF5, LATS1, LCOR, LHX3,
LOC101748577, MED12, MED16, MED17, MED1L, MED24, MED4, MIXL1, MKKS, MMS19, MTA1, MTA2, MYF5, MYF6, MYOD1, MYOG, NCAPG2, NCOA1, NCOA2, NCOA3, NCOA6, NCOA7, NCOR1, NEUROD1, NFE2L2,
NFKB1, NFKBIA, NFKBIE, NHLH2, NIF3L1, NKX2-5, NOTCH2, NPM1, NR0B2, NR4A1, NR4A3, NRIP1, NSD1, PARP1, PARP9, PDCD11, PKN3, POU1F1, POU4F1, PPARA, PPARGC1A, PPARGC1B, PPID, PRDM13, PRKCB,
PRKDC, PROX1, PRRX1, PTGES3, PTPRT, RAD23B, RARA, RBBP8, RBX1, REST, RNF14, RNF25, RNF6, RXRA, SIK1, SIN3A, SLC30A9, SMARCA4, SMARCB1, SMARCE1, SNW1, SP3, STK4, STRN, TACC2,
TADA3, TAF10, TAF4, TAF4B, TBX20, TBX3, TBX5, TBXT, TCF7L2, THRAP3, TMEM173, TMF1, TOB2, TP53BP1, TP53BP2, TRIB1, TRIM24, TRIP4, UBXN7, VDR, WBP2, WWP2, XPC, YWHAH, ZBTB8A,
ZFPM1, ZFPM2, ZNF366
